Transcription factor: MYF6 (myogenic factor 6)
Species: Homo sapiens
Database: ChEA3 tissue library, breast
Content: genes co-expressed with the factor in samples of this tissue

Co-expressed genes (300):
MYL2, SLN, TNNT3, TRDN, CTD-2026G22.1, RHOXF1, MYOT, CES1P1, AC002985.3, FABP4, DCLRE1CP1, AMPD1, DHRS7C, SEL1L2, TNNI1, RP5-874C20.8, TRIM63, CATSPER3, ACTN2, TNNI2, MMP27, ART5, FGF16, SBK3, TOMM20L,
COX7A1, MYH1, SNCG, CTD-2528L19.4, CHURC1-FNTB, NRAP, PFN4, MYH2, SMTNL1, DBX2, SNCB, RARRES2, EGFL6, AL365273.1, ANGPTL8, FHL1, ENO3, ASPH, RP11-578F21.6, AC002310.11, HPGDS, CDO1, FAH, FBXL5, MAP7D1,
LARP4P, MYOZ1, ZNF833P, DHDDS, PMF1-BGLAP, PPP1R14A, DES, ARPC4-TTLL3, AQP7P2, CUTC, CES1, INMT-MINDY4, AC010547.9, EBF3, C1orf54, CLCN1, HFM1, TNNT1, RP11-108O10.8, ZKSCAN8P1, CCDC178, UCP1, ETFDH, DRC1, FAM149A,
RP11-23J9.7, AC008074.1, AIFM2, ANGPTL5, MTIF3, OBP2A, NSMCE4A, FCN2, GPX4, NSMCE1, WFIKKN2, SPMIP6, LGALS12, ASB14, SFTPD, PLIN1, ZIM2, CHRDL1, PPP1R36, CD5L, TMEM59, RAPSN, SPAG7, LHCGR, AC068533.7,
TOR1AIP1, LIPT2, UROD, SYS1-DBNDD2, FAM13C, SLC7A4, REM1, BTBD8, CIDEA, PGAM2, ACTN3, IFT54, AURKC, GOLGA8VP, ZHX1-C8orf76, FCN3, SHBG, LAMTOR2, SAMM50, TMEM219, COX7A2, TTC29, NDUFV2, CASQ1, PALM2AKAP2,
ZFP69, ZFP91-CNTF, XIRP2, HOXD8, COP1, DHRS12, ETFB, NPM2, CRYZ, DGAT2, HSD11B1, CD81, CIMAP2, CAT, AQP11, RP11-548K23.11, RNF122, CACNG6, RP11-434D12.1, AC084219.2, ZNF559-ZNF177, WASHC3, ME1, KCNIP1, FBXO8,
MRPL53, ING4, PNPLA4, MBD2, GATD3, SLC26A10P, DNAAF19, NIPSNAP3A, GYG2, NAALAD2, TYROBP, PPP3CB, IRX6, RNF141, RP11-15K19.2, CAVIN4, EPHX2, VIT, PEX14, GOLGA8K, MARK1, BMX, ZNF221, ZNF846, RP11-932O9.3,
GU182339.6, IGHVIII-5-1, RP11-147B8.3, ABC12-47043100G14.2, AC005042.1, AC006499.9, AC007742.3, AC008622.1, AC008641.1, AC010518.2, AC011380.1, AC012363.1, AC016734.1, AC018902.1, AC022210.1, AC026449.1, AC055866.1, AC069499.1, AC073130.2, AC098784.1, AC104581.1, AC105009.1, AL135842.1, AL138751.1, AL158839.1,
AL356135.1, AP001888.1, CDY17P, CH17-184J24.2, CH17-184J24.3, CH17-184J24.4, CH17-220P3.1, CH17-220P3.2, CH17-220P3.3, CR759815.1, CR847794.1, GPM6BP1, GPM6BP2, GU182354.3, GU182358.3, HSFY6P, HSFY7P, HSFY8P, IGHD1-1, IGHD1-14, IGHD1-20, IGHD1-26, IGHD1-7, IGHD1OR15-1A, IGHD1OR15-1B,
IGHD2-21, IGHD2-8, IGHD4-11, IGHD4-17, IGHD4-23, IGHD4-4, IGHD4OR15-4A, IGHD4OR15-4B, IGHD5-12, IGHD5-18, IGHD5-24, IGHD5-5, IGHD5OR15-5A, IGHD5OR15-5B, IGHD6-13, IGHD6-19, IGHD6-25, IGHD6-6, IGHD7-27, IGHVII-15-1, IGHVIII-22-2, MICG, NMTRS-TGA3-1, OFD1P13Y, RAB9AP2,
RAB9AP5, RP1-66C13.2, RP11-145M9.2, RP11-157B13.10, RP11-324E6.8, RP11-467N20.8, RP5-1174J21.1, RP6-166C19.18, RP6-166C19.23, ELOCP10, ELOCP11, ELOCP15, ELOCP16, ELOCP26, ELOCP34, ELOCP4, ELOCP5, ELOCP8, TRBD1, TRDD1, TRDD2, TRDD3, TRIM60P10Y, TRIM60P9Y, TSPY16P,
USP9YP17, USP9YP23, USP9YP24, WI2-1043J20.1, ZNF736P12Y, ZNF736P2Y, AC010518.3, AC087651.1, RP11-395E19.5, RP11-356K22.1, BPY2DP, AC063956.1, AC063956.2, ZNF736P4Y, RP11-32B5.4, CTD-3216D2.4, DLGAP5P1, TSPY18P, TSPY19P, USP9YP8, RP11-1437A8.2, USP9YP22, AL162426.1, GU182339.12, GU182347.12
